Organism: Danio rerio
Source: Alliance of Genome Resources disease annotations
Evidence codes: TAS traceable author statement

Associated genes (1):
- dscaml1 (DS cell adhesion molecule like 1): implicated, TAS (vt1) PMID:31685652

Further genes annotated to more specific terms (90):
tubb4bl robo1 gpr143 colec11 mafba polg myhc4 foxl2b tubb2b rnaseh1 mapta cacna1ab map2k6 zgc:65894 si:dkey-78a14.5 dna2 top3a slc9a6b myf5 pax6b slc25a4 si:dkey-251i10.1 tubb5 zgc:101040 ryr1b
slc38a8b myhb kars1 phox2a myhz1.1 rrm1 myhz1.2 myh7 myo7aa slc25a6 si:dkey-11f4.7 ahi1 slc9a6a rpgrip1l cep290 lhx2b slc25a5 piezo1 rrm2b tfam ryr1a tmem67 si:dkey-78a14.4 myhz1.3 dguok
bmp4 tardbpb hoxa1a tk2 twnk polg2 zc4h2 mafbb sall4 fgf14 foxl2a smyhc2 tardbpa pax6a zgc:103601 myo7ab ogg1 ackr3b ahr1b sod1 myh7l cacna1aa ntrk2a slc38a8a ackr3a
chn1 myh6 maptb myhz1.1l myhz2 tubb4ba si:rp71-1f1.5 frmd7 tubb2 ahr1a smyhc1 tubb4bb smyhc3 kif21a mgme1

Disease: ocular motility disease
Disorders that feature impairment of eye movements as a primary manifestation of disease. These conditions may be divided into infranuclear, nuclear, and supranuclear disorders. Diseases of the eye muscles or oculomotor cranial nerves (III, IV, and VI) are considered infranuclear. Nuclear disorders are caused by disease of the oculomotor, trochlear, or abducens nuclei in the BRAIN STEM. Supranuclear disorders are produced by dysfunction of higher order sensory and motor systems that control eye movements, including neural networks in the CEREBRAL CORTEX; BASAL GANGLIA; CEREBELLUM; and BRAIN STEM. Ocular torticollis refers to a head tilt that is caused by an ocular misalignment. Opsoclonus refers to rapid, conjugate oscillations of the eyes in multiple directions, which may occur as a parainfectious or paraneoplastic condition (e.g., OPSOCLONUS-MYOCLONUS SYNDROME). (Adams et al., Principles of Neurology, 6th ed, p240)
Identifier: DOID:1279
Synonyms: conjugate gaze spasm; conjugate gaze spasms; convergence excess; Convergence Excesses; Convergence Insufficiencies; Convergence Insufficiency
Parent terms: is a central nervous system disease; is a eye disease; is a cranial nerve disease
Child terms with annotated genes: Athabaskan brainstem dysgenesis syndrome (1); Christianson syndrome (2); congenital fibrosis of the extraocular muscles (11); Joubert syndrome 3 (1); Joubert syndrome 5 (1); Joubert syndrome 6 (1); Joubert syndrome 7 (1); ophthalmoplegia (60); strabismus (8); third cranial nerve disease (1); pathologic nystagmus (15)
